# Lung Volume Measurements

Organism: Homo sapiens
Source: Enrichr library PhenGenI Association 2021
Set type: genes mapped to variants associated with a trait
Resource: https://www.ncbi.nlm.nih.gov/gap/phegeni

Genes (893):
PRSS46P, HERC3, MIR6499, NMD3, UNC5CL, MSRB3, LOC101927313, GABRA2, GDPD4, AGAP1, RPS27P4, EEF1A1P14, MAPRE1P1, INSIG1, HLA-DQB1, RDH14, SARDH, AFAP1, TMEM267, MIR4648, LINC01206, NASPP1, CADM2, RPL21P43, KIRREL3-AS3,
LINC00161, NEDD1, RPL38, MAPRE3, PTPRH, F2R, HNRNPA1P57, GYPA, NPM1P28, GRID2, MTND4P25, HDAC11-AS1, MIR606, DIRC3, CYB5AP5, GALNT13, NXPH1, RPL32P28, RNPEP, MIR6880, ZPBP, MMP12, ARMC2, EEF1G, HIVEP2,
PDE9A, MUCL3, RPL23AP22, RNA5SP215, LYSMD4, RPS2P48, MIPEPP2, TAFA2, ARHGAP5-AS1, MSL3B, NR3C1P1, COL24A1, ADAMTS7, EFCAB5, GUSBP8, MYO7A, EMB, NPEPL1, TMEM114, FRA10AC1, DUSP10, SERPINA2, SH3BP4, TRPM8, FLJ46066,
SRIP1, PRKN, HYOU1, RPS27AP16, DIRC1, DNER, ESRRG, ADGRL3, RPSAP56, HSPD1P19, RLF, PLAGL1, CDC14BL, RPS26P38, TNS1, SIPA1L1, FBXO33, SCHIP1, RPS25P7, PSMC1P7, FLJ43879, RCBTB2, LOC101929468, SETD2, KIAA0087,
GALNTL5, MIGA1, MMP15, RB1, MGA, DAPL1, RPLP0P5, SP100, RNU7-22P, RSL24D1P7, CSMD1, RPL7AP23, RNY5P4, KIAA0825, ARHGEF38, FAM193A, KRT8P31, RPL6P24, HMGN2P38, USP37, ETV5, MIR4437, SPINK2, RPS29P13, CFI,
FLRT2, CACNA1D, IZUMO3, DCDC2C, PIEZO1P2, PRDM11, RPS9P3, SEMA6D, HMGB1P5, GCKR, PTCH1, COX7A2P2, MOG, ACVR1B, TMEM158, RPL23AP54, PGM1, NACA2, CYLC2, LINC00395, KANK1, SCARB1, ISCA1P6, TAFA4, TANC1,
KCNH7, LOC100507346, LINC01387, SUMO2P2, ROBO2, GNGT1, LINC02860, VAV3-AS1, INSL6, WAPL, SNORD3P3, PNPLA8, PRR16, FANCD2OS, RPL39P10, NPAP1P6, EFEMP1, L3MBTL4, GALC, PROX1-AS1, TUSC1, HNRNPA1P20, MIR548AP, RPL23AP44, DDX1,
KCNT2, TCF4, ACKR3, OR7E159P, PA2G4P3, LGI1, ENPP2, MYL3, CLEC4F, FBLN7, APBB1IP, KPNA4, GLULP3, LINC01095, FGGY, LYPLAL1, FUT8, CYSLTR2, KCNIP4, CRK, PRDM16, SHANK2, MIR4419B, FAM13A, COPS8,
RPL21P99, ARID5B, KALRN, HMGA2, CTSO, JCAD, LOC101927998, RANP7, CKS1BP2, SNRPEP8, LINC00871, RPL6P14, ITGA4, RPL10P1, SMLR1, OR7E28P, RAC1P2, LRP1, LINC01254, DEPDC1B, TRAM2, TMEM132B, PRSS55, SLC6A19, SULF2,
ABCA1, CCDC7, SERTAD2, CARINH, PRKCE, SRSF1P1, RPA2P3, BRINP1, FBXL7, PRKCH, LRTM1, RNA5SP431, RPL23P10, TNFSF13B, KLF17P1, AQP11, MRPL42P4, LINC01933, MIR2113, CLDN14, RAB4B-EGLN2, PCDH7, OR7E90P, SLCO3A1, HMGB1P21,
LPO, PPARD, TCP1P3, FTLP9, SPTSSB, MCPH1, ARHGEF17, SNRPF, PALM2AKAP2, ARL14, RPL10AP3, MIR548BA, CHRNA5, ZNF503-AS1, HMGB1P46, RPL7P13, LINC00113, MMP3, THAP12P3, KCNS3, RORB, KSR2, MAT2B, EYA2, BMP7,
SNX10, UQCRHP1, IFT54, RHOBTB3, LOC101928284, ADCY2, TENT2, DOCK5, KCNC2, PDE4D, CASC9, RNU7-51P, MCM9, ARHGAP42, PNPLA3, RNA5SP450, HSDL2, ARSB, LILRB2, MKRN6P, CD180, NRL, PPFIA1, SPINK14, LDHAP5,
RFX6, MRPS35P1, ATG2A, CD74, MIR4532, MIR100, CISD3, RIN3, DNM1P37, NPNT, RPL17P45, PIGAP1, CEP128, AGA, RPL34P25, ELOVL7, LINC00911, PPP4R4, PAMR1, POLR2M, ROR1, SLC25A24, LINC01085, ZDHHC8BP, STX18-AS1,
VAV2, GAD1, SERPINA10, SNTG2, CCL28, MORF4L2P1, ANXA1, THSD4, CABCOCO1, GDI2P1, GNAS, LOC101927598, TIGD2, HHIP-AS1, RPS15P6, ASTN2, NANOGP3, BUD13, RPS3P6, LRFN5, TOX2, PPP1R3B, ZKSCAN1, CYCSP39, POM121L12,
SMAD3, NPM1P6, GNG2, CLIC4P1, TLE4, OFCC1, ZNF334, DISC1FP1, CTTN, LINC00942, DMAC2, PHF21A, FNBP1L, ADAM19, OTOL1, MYL12B, IQCJ, DLC1, NUP205, LINC01163, ZNF385D, ZMIZ1-AS1, RARB, LDB3, STX16-NPEPL1,
PTMAP6, PSMA4, RPL31P28, KRT18P51, NUBPL, CLSTN2, RPS26P2, RPL7P2, RIPOR2, RNA5SP400, RNA5SP198, BRDT, DCN, LRRC7, LOC101928227, GATA5, MMS22L, PAK1, RPL13AP25, PRAMENP, NPM1P48, HNRNPA3P5, NRXN1, HTR4, CDH13,
CHRM3, MTND2P21, MIR3144, CYCSP6, B3GAT3P1, MSC-AS1, MYL10, SLC24A3, FLJ33534, RPL17P19, FLJ46284, RPS26P13, MGAT5, MIR548G, LUM, RAB6B, ODF2L, CDK4P1, CCL18, CRY1, LSM12P1, HLA-DQA2, FAM50B, RPSAP48, NPSR1,
FTH1P21, B3GALT2, LDHAP1, NPM1P19, KCTD2, CICP17, PITPNC1, GAPDHP56, RPL17P36, TSN, CCN3, UBASH3B, DCTN4, LINC01495, NUP210, C5orf34, ARHGAP28, KERA, RPS26P51, RPSAP53, RPL21P80, TET2, HSP90B3P, RPL18P11, CFAP20DC-AS1,
MIR548AG1, SPATA9, LINC00469, RAB43, SFTPA2, CDH2, FERMT2, SETP7, FADD, YBX1P3, ART2P, LOC401478, MPO, LINC01098, PDYN, ATP5PBP6, TUT1, PNPLA5, ADAM28, FUOM, EBLN2, MAST4, GRIN2B, NNT, EEFSEC,
DDX24, MIR5007, AACS, WDR59, PXMP4, SERPINA6, CHRNB4, MIR873, AIFM2, RPL39P13, LINC00507, WNT5A, HDAC4, RBBP8NL, TNKS, VWC2, NBEAL2, CYP2F2P, PTH1R, CCL23, TRK-TTT2-1, MBL2, RPS3AP17, PPM1L, MSH2,
PTMAP5, LINC01258, CYFIP2, TSKU, LHX1, CDH23, ZFAND3, DEUP1, ERCC4, NPM1P22, CFH, CEP55, LINC01179, SLC35F3, ALX1, WTAPP1, COBL, NNT-AS1, DDX18, FBXL14, CACNA1C, LOC101927421, WIF1, GPRIN3, UBTD1,
CREB3L1, WNT6, THBS2, EDIL3, SH3GL3, ADGRG6, HIVEP1, OTOG, SLC45A3, LINC02089, SPARC, ZPLD1, CLPB, C7, LMO3, CDC123, CNTNAP5, GAP43, SDK2, DR1, TGFBR3, GCNT1, IGHEP2, TMEM86B, SPNS3,
BNC2, DLGAP2, KIF16B, OCA2, LARGE1, CYP2A7, DBH, HINT1, MIR548P, R3HDML, DNAAF1, KCNE2, ULK4, RPS26P10, RPL29P12, MDGA2, MIR296, LOC101927062, MIR5572, TMEM106B, FGF10, SERPINA1, MS4A1, FAM227A, OR9G3P,
CNTN4, SNRPFP3, FANCD2, PCNPP3, LOC100129940, HIGD1AP6, RNA5SP353, NDST3, LPP-AS2, PSMD7, AHNAK, GRIK3, GPC6-AS1, CITED2, OR7K1P, ATP6V1G1P7, RWDD1P1, PLEKHB1, LINC00661, TRQ-TTG9-1, NEFM, MIR147A, PELI2, SPAG16, RPRM,
RNA5SP356, EEF1GP4, RPS27P19, SPATA31H1, FTLP17, TRA2B, RALGPS1, ADAM7, PCGEM1, MINPP1, TAF7, TTLL11, CYP4F9P, LOC102724404, MIR4431, LINC00310, AGER, ADAMDEC1, RNA5SP176, LOC102723604, PTPRD, ASIC2, TP53I11, ATG3P1, ABHD17C,
GPATCH11P1, RPL11P2, NCR3, CHRNA3, FGD6, C1GALT1, CXXC4, GP9, LINC00693, TSEN2, ABRA, ASS1P11, KRT8P21, BTBD9, LRRC4C, LOC101928765, IREB2, PDK1P1, RPL37P11, GRM8, MAGI1, TMEM200C, HSPA8P17, NTS, MIR216A,
RPL29P17, MAF, GULP1, FFAR4, RPL31P33, DAAM2, LFNG, RPL7AP22, UBE2E2, EPS15P1, ERICH2, B3GALNT1, STARP1, COL3A1, PACRG, ST8SIA1, TRMT9B, THEMIS, PPARG, EEF1A1P19, THSD7A, KCNF1, TRARG1, EEF1A1P37, TBX4,
RNU5E-7P, DENND3, MPPE1P1, OR7E89P, MTG1, LOC101928816, MCTP1, RPS26P30, UBE2E1, MGMT, CCDC38, BCL6, MIR8086, RPL13P14, HCN1, ARHGEF5, TMEM200A, LRRIQ3, GABRG2, LINC00520, GUCY2EP, PSMC1P1, CASC15, MKS1, RASSF9,
LINC00314, EIF4EBP2P3, MGAT4C, DNAH5, F2RL1, RPS4XP11, RPL23AP68, CELF4, TTC29, CD68, ATP5MC1P8, CHIC2, MIA-RAB4B, TRIM37, TSPAN8, ADGRA1, RPL7P45, DNAJC19P9, MECOM, DCT, LPAR6, ITGA7, RPL22P7, TUSC3, GRB10,
WWOX, DLG2, UBE2G1, NRG1, BNIP3P1, LOC101929558, ZDHHC20P4, LYST, LRRTM1, MYO1C, ATP5MFP1, SPA17P1, FHIT, LGR5, MRPS36P1, CYTL1, ANO4, MIR4425, SMIM3, SPOCK1, SYF2, GRIP1, HYKK, SMOC2, MRM1,
KCNQ5, MTND4P3, KCNK3, NIFK-AS1, NCSTNP1, RAB4B, PAFAH1B2, STON1-GTF2A1L, TRA-AGC15-1, STAG3L4, IQCJ-SCHIP1, RPL7AP28, JPH3, GNPATP, SLC37A4, PARD3B, MFAP2, GALNT11, TENM2, HEATR1, HTR5A, MTCO3P1, TOMM22P6, ZSWIM5P3, YBX1P9,
HS3ST4, RPL10L, PCDH15, RUVBL1, TRD-GTC2-10, KC6, OR9G1, GTF3AP4, SUPT3H, ZNF101P1, SLC25A27, ETS1, TGFB2, ID4, YWHAE, RAC1P1, PLXNA2, LINC00673, RP1L1, HSD52, CCDC178, ERICH4, LOC101927932, GALNT17, PKHD1,
PARP1, TIMP3, KRT18P60, ALDH1A2, TMEFF2, GAD2, LOC101927334, SNAR-H, TRS-AGA2-6, LINC01619, TMSB4XP8, LINC00462, HCFC2P1, RPL21P55, ASB1, LARS2, MOCOS, TRS-AGA2-4, CLDND1, PRKCB, ARNT2, HRH4, ABTB3, HMGN2P24, RNA5SP291,
MIR5579, TNIP2, QRSL1P2, MPZL1, MIR217, DAPK1, CFAP300, LDHAP3, FRMD4A, POU3F2, WDR33, SHISA9, LINC00645, RPL21P96, CEP126, NKX3-1, NANOS1, CRISPLD1, TERLR1, CARD11, R3HDM2P2, FTLP4, NUCKS1, TXNP2, GRIK2,
SSXP10, FGF12, SOX9, ITGA1, SKP1P2, C3orf36, PPM1E, KLHL32, ICA1, MARCHF1, ADTRP, CXCL13, RPL39P23, PABPC4, MMP13, SINHCAFP3, MKRN7P, GAPDHP30, SLC44A1, RPL31P59, MUC21, MESTP4, LINC00595, ERC2, PCAT14,
MSX1, SDK1, VSIR, WNT10A, STPG2, MS4A12, RPL31P39, GPR79P, CYP2A6, PAIP1, PRELID3BP1, GYG1P2, CYP51A1P1, ARL6IP1P3, CFDP1, ASB3, VMAC, LRFN2
